Organism: Mus musculus (genes given as human orthologs)
Source: Harmonizome dataset MPO Gene-Phenotype Associations
Set type: phenotype
Association: gene-phenotype associations from phenotyping studies of knockout mice
Measurement: association by various assays depending on phenotype

Genes (14):
- AQP2 (aquaporin 2)
- ATP6V0A4 (ATPase H+ transporting V0 subunit a4)
- TRPV4 (transient receptor potential cation channel subfamily V member 4)
- RLN1 (relaxin 1)
- PLA2G4A (phospholipase A2 group IVA)
- STEAP3 (STEAP3 metalloreductase)
- TRPV1 (transient receptor potential cation channel subfamily V member 1)
- SLC4A1 (solute carrier family 4 member 1 (Diego blood group))
- AQP1 (aquaporin 1 (Colton blood group))
- SLC2A2 (solute carrier family 2 member 2)
- AQP3 (aquaporin 3 (Gill blood group))
- CLN3 (CLN3 lysosomal/endosomal transmembrane protein, battenin)
- LOC102723475 (potassium voltage-gated channel subfamily E regulatory subunit 1B)
- VAMP8 (vesicle associated membrane protein 8)

Gene set: abnormal blood osmolality
anomaly in the concentration of ions in the blood or blood fractions compared to the normal state, sometimes reported as increased or decreased osmotic fragility (Mammalian Phenotype Ontology, MP_0008996)
Link: http://www.informatics.jax.org/searches/Phat.cgi?id=MP:0008996
